# Aplasia/Hypoplasia of the nasal bone

Organism: Homo sapiens
Source: Human Phenotype Ontology gene annotations

Absence or underdevelopment of the nasal bone.

Genes with this phenotype in their diseases (1):
- SLC25A24 (solute carrier family 25 member 24): Gorlin-Chaudhry-Moss syndrome (ORPHA:2095, frequent)

Further genes annotated to more specific terms (8):
- ALX4 (ALX homeobox 4)
- GGCX (gamma-glutamyl carboxylase)
- PDGFRB (platelet derived growth factor receptor beta)
- PPP1R12A (protein phosphatase 1 regulatory subunit 12A)
- SIX3 (SIX homeobox 3)
- TONSL (tonsoku like, DNA repair protein)
- USH1G (USH1 protein network component sans)
- VKORC1 (vitamin K epoxide reductase complex subunit 1)

Identifier: HP:0010940
Parent terms: is a Abnormal nasal bone morphology
Child terms with annotated genes: Hypoplasia of the nasal bone (4); Aplasia of the nasal bone (5)
